acromesomelic dysplasia, Maroteaux type
Rattus norvegicus, Alliance of Genome Resources disease annotations

An acromesomelic dysplasia that has material basis in homozygous or compound heterozygous mutation in the NPR2 gene, which encodes natriuretic peptide receptor B, on chromosome 9p13.

Identifier: DOID:0080050
Synonyms: acromesomelic dwarfism Maroteux type; acromesomelic dysplasia 1; acromesomelic dysplasia 1, Maroteaux type; AMD1; AMDM; St. Helena dysplasia
Parent terms: is a autosomal recessive disease; is a spinal disease; is a acromesomelic dysplasia
Evidence codes: IEA electronic annotation

Associated genes (1):
- Npr2 (natriuretic peptide receptor 2): implicated via orthology, IEA based on NPR2 (Hsa), Npr2 (Mmu)
